cellular response to virus
Caenorhabditis elegans, Gene Ontology annotations

Any process that results in a change in state or activity of a cell (in terms of movement, secretion, enzyme production, gene expression, etc.) as a result of a stimulus from a virus.

Identifier: GO:0098586
Parent terms: is a response to virus
Aspect: biological process
Evidence codes: ISS sequence or structural similarity

Genes annotated directly (1):
- tomm-70 (Mitochondrial import receptor subunit tomm-70): involved in, ISS
